NRL (Homo sapiens): relations recorded in MSigDB transcription factor motif sets

NRL has its expression controlled by LHX3; PCBP1; POU2F1; RORA; VSX1.